Organism: Mus musculus
Source: Gene Ontology annotations
Aspect: molecular function
Evidence codes: EXP inferred from experiment; IEA electronic annotation; ISO sequence orthology; ISS sequence or structural similarity

Genes annotated directly (3):
- Matcap1: enables, IEA; ISS; ISO
- Vash1 (vasohibin 1): enables, EXP PMID:29146868; IEA; ISO
- Vash2 (vasohibin 2): enables, EXP PMID:29146868; EXP PMID:31324789; IEA; ISO

GO term: tubulin-tyrosine carboxypeptidase activity
Catalysis of the reaction: C-terminal L-alpha-aminoacyl-L-glutamyl-L-glutamyl-L-tyrosyl-[tubulin] + H2O = C-terminal L-alpha-aminoacyl-L-glutamyl-L-glutamyl-[tubulin] + L-tyrosine.
Identifier: GO:0106423
Synonyms: tubulinyl-Tyr carboxypeptidase
Parent terms: is a metallocarboxypeptidase activity
